Organism: Homo sapiens
Source: miEAA, miRTarBase mature

microRNAs (90):
- hsa-let-7c-3p
- hsa-miR-10a-5p
- hsa-miR-10b-5p
- hsa-miR-1238-3p
- hsa-miR-124-3p
- hsa-miR-1252-3p
- hsa-miR-1305
- hsa-miR-144-5p
- hsa-miR-148a-5p
- hsa-miR-181a-5p
- hsa-miR-181b-5p
- hsa-miR-181c-5p
- hsa-miR-181d-5p
- hsa-miR-186-5p
- hsa-miR-18a-5p
- hsa-miR-18b-5p
- hsa-miR-190a-3p
- hsa-miR-192-5p
- hsa-miR-215-5p
- hsa-miR-223-5p
- hsa-miR-27a-3p
- hsa-miR-27b-3p
- hsa-miR-3123
- hsa-miR-3124-3p
- hsa-miR-3161
- hsa-miR-3163
- hsa-miR-324-3p
- hsa-miR-335-5p
- hsa-miR-340-5p
- hsa-miR-342-3p
- hsa-miR-3617-5p
- hsa-miR-3646
- hsa-miR-421
- hsa-miR-4262
- hsa-miR-4265
- hsa-miR-4296
- hsa-miR-4311
- hsa-miR-432-5p
- hsa-miR-4322
- hsa-miR-4437
- hsa-miR-4674
- hsa-miR-4704-5p
- hsa-miR-4709-3p
- hsa-miR-4735-3p
- hsa-miR-486-5p
- hsa-miR-5011-5p
- hsa-miR-505-3p
- hsa-miR-513a-5p
- hsa-miR-548a-3p
- hsa-miR-548aa
- hsa-miR-548ac
- hsa-miR-548ae-3p
- hsa-miR-548ah-3p
- hsa-miR-548aj-3p
- hsa-miR-548am-3p
- hsa-miR-548ap-3p
- hsa-miR-548aq-3p
- hsa-miR-548ar-3p
- hsa-miR-548as-3p
- hsa-miR-548at-3p
- hsa-miR-548ay-3p
- hsa-miR-548az-3p
- hsa-miR-548bb-3p
- hsa-miR-548d-3p
- hsa-miR-548e-3p
- hsa-miR-548f-3p
- hsa-miR-548h-3p
- hsa-miR-548j-3p
- hsa-miR-548t-3p
- hsa-miR-548x-3p
- hsa-miR-548z
- hsa-miR-590-3p
- hsa-miR-6082
- hsa-miR-641
- hsa-miR-6504-3p
- hsa-miR-656-3p
- hsa-miR-6732-3p
- hsa-miR-6759-5p
- hsa-miR-6780a-3p
- hsa-miR-6790-3p
- hsa-miR-6796-5p
- hsa-miR-6817-3p
- hsa-miR-6821-3p
- hsa-miR-6873-3p
- hsa-miR-6881-3p
- hsa-miR-7110-3p
- hsa-miR-7111-3p
- hsa-miR-7159-5p
- hsa-miR-7849-3p
- hsa-miR-9-5p

microRNA set: ID4
